Organism: Dictyostelium discoideum
Source: Gene Ontology annotations
Aspect: molecular function
Evidence codes: IEA electronic annotation

Genes annotated directly (1):
- amyA (hypothetical protein): enables, IEA

GO term: alpha-amylase activity
Catalysis of the endohydrolysis of (1->4)-alpha-D-glucosidic linkages in polysaccharides containing three or more alpha-(1->4)-linked D-glucose units.
Identifier: GO:0004556
Parent terms: is a amylase activity
